# hereditary nonpolyposis colorectal cancer type 8

Organism: Xenopus tropicalis
Source: Alliance of Genome Resources disease annotations
Evidence codes: IEA electronic annotation

A Lynch syndrome that has material basis in heterozygous deletion of the 3' part of the EPCAM gene and intergenic regions adjacent to the MSH2 gene on chromosome 2p21. This results in transcriptional read-through and silencing of MSH2 in tissues expressing EPCAM.

Associated genes (2):
- epcam (epithelial cell adhesion molecule): implicated via orthology, IEA based on EPCAM (Hsa)
- msh2 (mutS homolog 2): implicated via orthology, IEA based on MSH2 (Sce)

Identifier: DOID:0070270
Synonyms: HNPCC8; LYNCH SYNDROME 8
Parent terms: is a chromosomal deletion syndrome; is a Lynch syndrome
